ubiquitin-ubiquitin ligase activity (GO:0034450)
Rattus norvegicus, miEAA, GO Annotations indirect mature

microRNAs (2):
rno-miR-146a-5p rno-miR-351-3p
